GOBP_INTERMEMBRANE_PHOSPHOLIPID_TRANSFER
Homo sapiens, MSigDB 2026.2.Hs, GO biological process

intermembrane phospholipid transfer

Exact source: GO:0120010

Members (8):
PRELID3B, TRIAP1, NME4, OSBPL5, VAT1, OSBPL6, STARD7, OSBPL8
